Disease: Carcinoma in situ of prostate
Species: Homo sapiens
Database: DisGeNET, all sources
UMLS: C0154088
Class: Neoplastic Process

Score 0.1 to 0.3 (6):
ESR1, ESR2, GSTP1, IGF1, LRP1, RXRA
